Organism: Mus musculus
Source: Gene Ontology annotations
Aspect: molecular function
Evidence codes: IBA biological aspect of ancestor; IEA electronic annotation; IMP mutant phenotype; ISO sequence orthology; ISS sequence or structural similarity

Genes annotated directly (1):
- Srm: enables, IMP (part of spermine biosynthetic process) PMID:21809076; IEA; ISS; IBA; 1 more

GO term: spermidine synthase activity
Catalysis of the reaction: S-adenosylmethioninamine + putrescine = 5'-methylthioadenosine + spermidine.
Identifier: GO:0004766
Parent terms: is a transferase activity, transferring alkyl or aryl (other than methyl) groups
